Structure: ABprpapapp
Species: Caenorhabditis elegans
Database: Alliance of Genome Resources curated wild-type expression
Description: embryonic cell
Identifier: WBbt:0006651
Parent terms: is a embryonic cell

Genes expressed here (3):
- elt-6 (Transcription factor elt-6): (Nematoda Life Stage, in situ reporter) PMID:11532911
- ten-1 (EGF-like domain-containing protein;Teneurin-1;Tox-GHH domain-containing protein): (Nematoda Life Stage, in situ reporter) PMID:15936327
- egl-18 (Putative transcription factor egl-18): (Nematoda Life Stage, in situ reporter) PMID:11532911
